Organism: Homo sapiens
Source: MSigDB C2, Enrichment Map gene sets

Genes (6):
- BCL2 (BCL2 apoptosis regulator)
- CREB1 (cAMP responsive element binding protein 1)
- EP300 (EP300 lysine acetyltransferase)
- KIT (KIT proto-oncogene, receptor tyrosine kinase)
- KITLG (KIT ligand)
- RPS6KA1 (ribosomal protein S6 kinase A1)

Pathway: BIOCARTA_MELANOCYTE_PATHWAY
